abnormality of the foot
Homo sapiens, Harmonizome dataset HPO Gene-Disease Associations

An abnormality of the skeleton of foot. (Human Phenotype Ontology, HP_0001760)

Link: http://compbio.charite.de/hpoweb/showterm?id=HP:0001760
Set type: phenotype
Association: gene-phenotype associations by mapping disease genes to disease phenotypes
Measurement: association by data aggregation

Genes (633):
AARS1, ABCA12, ABCC9, ABCD3, ABHD12, ACTA1, ACVR1, ADAMTS10, ADAMTS2, ADAMTSL2, ADK, AGA, AGPAT2, AHI1, AIFM1, AIP, AKT1, ALDH18A1, ALG3, ALMS1, ALOX12B, ALPL, ALS2, AMER1, ANK1,
ANO10, ANOS1, AP4B1, AP4E1, AP4M1, AP4S1, APTX, ARHGAP31, ARID1B, ARL13B, ARL6, ARVCF, ARX, ASNS, ASXL1, ATL1, ATL3, ATP6V0A2, ATP7A, ATR, ATRIP, ATRX, B3GALNT2, B3GALT6, B3GAT3,
B3GLCT, B3GNT1, B4GALNT1, B4GALT7, B9D1, B9D2, BAG3, BAZ1B, BBS1, BBS10, BBS12, BBS2, BBS4, BBS5, BBS7, BBS9, BCOR, BCR, BICD2, BIN1, BMP2, BMP4, BMPER, BMPR1B, BPNT2,
BRCA2, BRIP1, BRWD3, BSCL2, C12orf57, C19orf12, CANT1, CAV1, CAV3, CC2D2A, CCBE1, CCDC8, CCN2, CCN6, CCNQ, CCR6, CCT5, CD96, CDKL5, CEP152, CEP290, CEP41, CHD7, CHMP1A, CHN1,
CHRM3, CHRNG, CHST14, CHST3, CHSY1, CILK1, CLCF1, CLIP2, COASY, COG1, COL11A1, COL11A2, COL17A1, COL1A1, COL1A2, COL2A1, COL3A1, COL4A1, COL5A1, COL5A2, COL6A1, COL6A2, COL6A3, COL7A1, COMP,
COMT, COQ8A, COX7B, CPAP, CPLANE1, CPT2, CREBBP, CRKL, CRLF1, CRPPA, CSPP1, CTDP1, CTSC, CTSK, CUL4B, CUL7, CYP7B1, DCAF8, DCHS1, DDHD1, DDR2, DDX11, DDX59, DES, DHCR24,
DHCR7, DHODH, DLX5, DNAJB2, DNM2, DOCK6, DOK7, DOLK, DPYS, DSE, DSP, DST, DUSP6, DYM, DYNC1H1, DYNC2H1, DYNC2I1, DYNC2I2, DYRK1A, EBP, ECEL1, EFNB1, EGR2, EHMT1, EIF2AK3,
EIF4A3, ELN, EMD, EMG1, EOGT, EP300, ERCC1, ERCC2, ERCC4, ERCC5, ERCC6, ERLIN2, ESCO2, EVC, EVC2, EXOSC3, EXT1, EZH2, FAM111A, FAM20C, FANCA, FANCB, FANCC, FANCD2, FANCE,
FANCF, FANCG, FANCI, FANCL, FANCM, FAT4, FBLN1, FBN1, FBN2, FBXL4, FBXO38, FBXO7, FEZF1, FGD1, FGD4, FGF10, FGF14, FGF17, FGF8, FGF9, FGFR1, FGFR2, FGFR3, FIG4, FKBP10,
FKBP14, FKRP, FKTN, FLII, FLNA, FLNB, FLRT3, FMR1, FNBP4, FOS, FOXG1, FRAS1, FREM2, FUZ, FXN, GABRD, GAN, GARS1, GATA4, GBA1, GBA2, GCH1, GDAP1, GDF5, GHR,
GJA1, GJB1, GJB2, GJB6, GJC2, GLI3, GNAS, GNB4, GNE, GNPTAB, GORAB, GP1BB, GPC3, GPC4, GRIP1, GRM1, GSC, GTF2I, GTF2IRD1, GUSB, H19, HBA1, HBA2, HDAC4, HDAC6,
HDAC8, HERC2, HESX1, HGD, HINT1, HIRA, HK1, HLA-DRB1, HOXA13, HOXD10, HOXD13, HPGD, HPRT1, HRAS, HS6ST1, HSD17B4, HSPB1, HSPB8, HSPG2, HYLS1, IDS, IDUA, IFT122, IFT140, IFT172,
IFT27, IFT80, IGHMBP2, IHH, IL11RA, IL17RD, INF2, INPP5E, INPPL1, INSR, IRF5, IRF6, IRX5, ITGA8, ITGB4, KANSL1, KARS1, KAT6B, KCNAB2, KCNJ2, KCNJ8, KCTD1, KDM5C, KIAA0319L, KIF1B,
KIF22, KIF5A, KIF7, KISS1R, KMT2A, KRAS, L1CAM, LAMA3, LAMB3, LAMC2, LAMP2, LARGE1, LBR, LETM1, LIFR, LIG4, LIMK1, LITAF, LMBR1, LMNA, LMX1B, LRP4, LRP5, LRSAM1, LTBP2,
LTBP4, LZTFL1, MAFB, MAPK1, MASP1, MATN3, MBD5, MECP2, MED12, MEF2C, MEGF10, MEGF8, METTL23, MFN2, MGAT2, MGP, MIPOL1, MKKS, MKS1, MMP1, MMP14, MMP2, MPST, MPV17, MPZ,
MTM1, MTMR2, MTRFR, MYBPC1, MYCN, MYH14, MYH3, MYH7, MYH8, MYOT, NAA10, NBAS, NDE1, NDN, NDRG1, NECTIN1, NECTIN4, NEFL, NEK1, NEK8, NELFA, NGF, NGLY1, NIPA1, NIPBL,
NLRP3, NOD2, NOG, NOTCH1, NOTCH2, NPR2, NSD1, NSD2, NSMF, NSUN2, NT5C2, NTNG1, OBSL1, OFD1, ORC1, PALB2, PANK2, PAX2, PCNA, PCNT, PDE4D, PDE6D, PDK3, PEX1, PEX5,
PEX7, PHEX, PHF6, PHGDH, PHYH, PIEZO2, PIGL, PIGV, PIK3CA, PITX1, PLA2G6, PLEKHG5, PLOD1, PLOD2, PLOD3, PLP1, PMP22, POC1A, POLG, POMGNT1, POMGNT2, POMK, POMT1, POMT2, POR,
PORCN, PQBP1, PRDM16, PRG4, PRICKLE2, PRKAR1A, PROK2, PROKR2, PRPS1, PRX, PSAT1, PSMB8, PTEN, PTH1R, PTHLH, PYCR1, RAB23, RAB33B, RAB3GAP1, RAB3GAP2, RAB7A, RAD21, RAD51C, RAI1, RAPSN,
RBBP8, RBM10, RBM8A, RBPJ, RECQL4, REEP1, REEP2, RET, RFC2, RHBDF2, RIN2, RIPK4, RMRP, RNU4ATAC, ROR2, RPGRIP1, RPGRIP1L, RPS6KA3, RTN2, RXYLT1, RYR1, SACS, SALL1, SALL4, SATB2,
SBF1, SBF2, SC5D, SCARF2, SEC23A, SEMA3A, SEMA3E, SETBP1, SETX, SF3B4, SH3TC2, SHANK3, SHH, SHOX, SIL1, SIX6, SKI, SLC12A6, SLC16A2, SLC17A5, SLC25A19, SLC26A2, SLC29A3, SLC2A10, SLC33A1,
SLC35D1, SLC39A13, SLC5A7, SLC6A8, SLC9A6, SLCO2A1, SLCO5A1, SLX4, SMAD3, SMAD4, SMARCA2, SMC1A, SMC3, SMOC1, SMS, SNRPN, SNX3, SOX10, SOX9, SPART, SPG11, SPG7, SPRY4, SPTLC1, SPTLC2,
STAC3, SULF1, SUMF1, TACR3, TAF2, TAFAZZIN, TBCE, TBL2, TBX1, TBX15, TBX2, TBX22, TBX3, TBX4, TCF12, TCF4, TCTN1, TCTN2, TCTN3, TDP1, TFAP2B, TGFB1, TGFB2, TGFB3, TGFBR1,
TGFBR2, TMCO1, TMEM138, TMEM216, TMEM231, TMEM237, TMEM67, TNNI2, TNNT3, TNXB, TP63, TPM2, TPM3, TREM2, TRIM2, TRIM32, TRIP11, TRPS1, TRPV4, TTC21B, TTC8, TTPA, TWIST1, TYROBP, UBE2A,
UBE3B, UFD1, UPF3B, VAMP1, VANGL1, VIPAS39, VLDLR, VPS13A, VPS13B, VPS33B, VRK1, WASHC5, WDPCP, WDR11, WDR19, WDR35, WDR81, WNK1, WNT10B, WNT5A, WNT7A, WRN, XYLT1, YARS1, ZBTB20,
ZC4H2, ZDHHC15, ZDHHC9, ZFYVE26, ZFYVE27, ZMPSTE24, ZNF423, ZSWIM6
